Organism: Danio rerio
Source: Gene Ontology annotations
Aspect: biological process
Evidence codes: IMP mutant phenotype

Genes annotated directly (1):
- npas4l (neuronal PAS domain protein 4 like): acts upstream of or within, IMP PMID:17531218

Further genes annotated to more specific terms (5):
tal1, hhex, krit1, akt3b, add1

GO term: regulation of endothelial cell differentiation
Any process that modulates the frequency, rate or extent of endothelial cell differentiation.
Identifier: GO:0045601
Parent terms: is a regulation of epithelial cell differentiation
Regulates: regulates endothelial cell differentiation
Child terms with annotated genes: negative regulation of endothelial cell differentiation (1); positive regulation of endothelial cell differentiation (2); regulation of blood vessel endothelial cell differentiation (1); regulation of endothelial cell development (1)
